microtubule nucleation
Caenorhabditis elegans, Gene Ontology annotations

The process in which tubulin alpha-beta heterodimers begin aggregation to form an oligomeric tubulin structure (a microtubule seed). Microtubule nucleation is the initiating step in the formation of a microtubule in the absence of any existing microtubules ('de novo' microtubule formation).

Identifier: GO:0007020
Parent terms: is a microtubule cytoskeleton organization; part of microtubule polymerization
Aspect: biological process
Evidence codes: IBA biological aspect of ancestor; IEA electronic annotation; IMP mutant phenotype

Genes annotated directly (3):
- nud-2 (Protein nud-2): involved in, IBA
- tbg-1 (Tubulin gamma chain): involved in, IMP PMID:11408582; IEA; IBA
- gip-1 (Gamma tubulin complex component protein N-terminal domain-containing protein;Gamma-tubulin complex component): involved in, IEA; IBA
